Set: Patchy Alopecia
Species: Homo sapiens
Database: Harmonizome dataset DisGeNET Gene-Phenotype Associations
Link: https://www.disgenet.org/browser/0/1/0/C1862862
Set type: phenotype
Association: gene-phenotype associations curated from genetic association studies
Measurement: genetic association by data aggregation from genome-wide association and other genetic association studies

Genes (8):
- TP63 (tumor protein p63)
- DSG4 (desmoglein 4)
- NECTIN4 (nectin cell adhesion molecule 4)
- KRT83 (keratin 83)
- KRT86 (keratin 86)
- KRT81 (keratin 81)
- ECM1 (extracellular matrix protein 1)
- PORCN (porcupine O-acyltransferase)
